Dehydration
Homo sapiens, DisGeNET, all sources

UMLS: C0011175
Class: Disease or Syndrome

Score 0.3 or more (1):
- AVP (arginine vasopressin)

Score 0.1 to 0.3 (84):
- DMD (dystrophin)
- PDIA3 (protein disulfide isomerase family A member 3)
- NOS1 (nitric oxide synthase 1)
- NPY1R (neuropeptide Y receptor Y1)
- OXT (oxytocin/neurophysin I prepropeptide)
- P2RY2 (purinergic receptor P2Y2)
- PCSK1 (proprotein convertase subtilisin/kexin type 1)
- YWHAZ (tyrosine 3-monooxygenase/tryptophan 5-monooxygenase activation protein zeta)
- PCSK1N (proprotein convertase subtilisin/kexin type 1 inhibitor)
- SCNN1B (sodium channel epithelial 1 subunit beta)
- SLC26A3 (solute carrier family 26 member 3)
- NR3C2 (nuclear receptor subfamily 3 group C member 2)
- SCNN1G (sodium channel epithelial 1 subunit gamma)
- CA12 (carbonic anhydrase 12)
- KCNJ1 (potassium inwardly rectifying channel subfamily J member 1)
- SCNN1A (sodium channel epithelial 1 subunit alpha)
- SLC12A1 (solute carrier family 12 member 1)
- SPINK5 (serine peptidase inhibitor Kazal type 5)
- ACAT1 (acetyl-CoA acetyltransferase 1)
- NR0B1 (nuclear receptor subfamily 0 group B member 1)
- AK2 (adenylate kinase 2)
- ALOX12B (arachidonate 12-lipoxygenase, 12R type)
- AQP2 (aquaporin 2)
- CACNA1A (calcium voltage-gated channel subunit alpha1 A)
- CD79A (CD79a molecule)
- CD79B (CD79b molecule)
- CFTR (CF transmembrane conductance regulator)
- CLCNKB (chloride voltage-gated channel Kb)
- CTNS (cystinosin, lysosomal cystine transporter)
- CYP11A1 (cytochrome P450 family 11 subfamily A member 1)
- CYP11B2 (cytochrome P450 family 11 subfamily B member 2)
- CYP24A1 (cytochrome P450 family 24 subfamily A member 1)
- DBH (dopamine beta-hydroxylase)
- EGFR (epidermal growth factor receptor)
- GCK (glucokinase)
- HMGCL (3-hydroxy-3-methylglutaryl-CoA lyase)
- HSD3B2 (hydroxy-delta-5-steroid dehydrogenase, 3 beta- and steroid delta-isomerase 2)
- IGHM (immunoglobulin heavy constant mu)
- IGLL1 (immunoglobulin lambda like polypeptide 1)
- INS (insulin)
- PDX1 (pancreatic and duodenal homeobox 1)
- ITGB4 (integrin subunit beta 4)
- IVD (isovaleryl-CoA dehydrogenase)
- KCNJ11 (potassium inwardly rectifying channel subfamily J member 11)
- LAMA3 (laminin subunit alpha 3)
- LAMB3 (laminin subunit beta 3)
- LAMC2 (laminin subunit gamma 2)
- LCT (lactase)
- MMUT (methylmalonyl-CoA mutase)
- MYO5B (myosin VB)
- OCRL (OCRL inositol polyphosphate-5-phosphatase)
- PCCA (propionyl-CoA carboxylase subunit alpha)
- PCCB (propionyl-CoA carboxylase subunit beta)
- PIK3R1 (phosphoinositide-3-kinase regulatory subunit 1)
- PKHD1 (PKHD1 ciliary IPT domain containing fibrocystin/polyductin)
- PLAGL1 (PLAG1 like zinc finger 1)
- PLEC (plectin)
- STAT3 (signal transducer and activator of transcription 3)
- STX3 (syntaxin 3)
- SULT2B1 (sulfotransferase family 2B member 1)
- ABCC8 (ATP binding cassette subfamily C member 8)
- TCF3 (transcription factor 3)
- TGM1 (transglutaminase 1)
- EIF2AK3 (eukaryotic translation initiation factor 2 alpha kinase 3)
- ABCA12 (ATP binding cassette subfamily A member 12)
- VPS33B (VPS33B late endosome and lysosome associated)
- ACAD8 (acyl-CoA dehydrogenase family member 8)
- BLNK (B cell linker)
- ATP6V0A4 (ATPase H+ transporting V0 subunit a4)
- NEUROG3 (neurogenin 3)
- LRRC8A (leucine rich repeat containing 8 VRAC subunit A)
- HYMAI (hydatidiform mole associated and imprinted)
- NLRC4 (NLR family CARD domain containing 4)
- ALOXE3 (arachidonate epidermal lipoxygenase 3)
- MCEE (methylmalonyl-CoA epimerase)
- NLRP3 (NLR family pyrin domain containing 3)
- SDR9C7 (short chain dehydrogenase/reductase family 9C member 7)
- CYP4F22 (cytochrome P450 family 4 subfamily F member 22)
- MMAA (metabolism of cobalamin associated A)
- ACSF3 (acyl-CoA synthetase family member 3)
- MMAB (metabolism of cobalamin associated B)
- ZFP57 (ZFP57 zinc finger protein)
- NIPAL4 (NIPA like domain containing 4)
- LIPN (lipase family member N)

Score below 0.1, mostly text-mined (210):
REN, PTGDS, SLC5A2, HPGDS, AVPR2, LINC01672, KCNN4, MYB, CEBPZ, SRR, ALB, AKR1B1, CPA1, ACE, DECR1, SARDH, FLG, HCRT, PAEP, RENBP, TBX1, HSPB3, PIEZO1, NFAT5, PLA2G15,
BPIFA1, UGT1A1, ACSS2, ACCS, C1QTNF1, ACACA, ACTB, ADH1B, ACAN, AGXT, APRT, AQP1, AQP3, AQP4, ATP6V1B1, ATR, BCS1L, TSPO, CAD, CAPN1, CASR, CAT, ENTPD1, CHRM3, CKB,
COL4A2, COX8A, CLDN7, CRK, MAPK14, CSF3, CST6, CYBB, DCC, DHFR, DPYD, DSC3, DSG3, EGF, ELAVL2, ENO1, EPHB2, EPO, F2, FASN, FBN1, MTOR, NR5A1, GCG, GLB1,
GLUL, GPER1, GPT, HAS2, HBA1, HBA2, HBAP1, HIF1A, HSPA1A, HSPA1B, HSPA4, HSPA8, HSPB1, HSPB2, HSP90AA1, HSPD1, DNAJB1, IGF1, IL6, CXCL8, IRAK1, ITPK1, JUN, KCNJ10, KCNMA1,
KHK, KIT, LEP, LEPR, LYZ, MEF2A, MEF2C, MFAP1, FOXO4, MMP2, MMP16, MUC5AC, NBN, NEUROG1, NFATC1, NFATC3, NTS, PAH, PGC, ABCB4, PHB1, PLA2G4A, PPARG, PRKAA1, PRKAA2,
PRKAB1, MAPK1, RBBP8, RCD1, RPE65, SRL, CCL21, SDHB, SFRP4, SGK1, SKI, SLC4A1, SLC5A3, SLC6A12, SLC12A4, SLC25A1, SORD, SRM, ST14, ELOVL4, TAC1, TNF, TRAF6, UBC, UVRAG,
XK, AIMP2, GHS, NR4A3, TP63, ABCB11, DLEU2, NR1I2, CLDN1, SMC3, HACD1, SOCS6, KL, GRAP2, BMS1, BCL2L11, UBA2, NUTF2, PRG4, MERTK, HMGN4, AHSA1, CKAP4, SDS, SLC27A4,
NLRP1, ICE1, HEY1, RNF19A, TSKU, POLDIP2, FGF21, SGSM3, CD274, DUOX2, F11R, ABHD5, HSPA14, ABI3, FXYD5, KLHL24, ZKSCAN7, TRPV4, AASDHPPT, SPX, KAT8, ZNF469, DGAT2, HSH2D, CREB3L1,
RSAD2, DNER, NAXE, AASDH, SLC7A13, AWAT1, DNAJB1P1, MIR155, MUC5B, C20orf181
